# blood vessel morphogenesis

Organism: Mus musculus
Source: miEAA, miRPathDB GO Biological process mature

microRNAs (5):
- mmu-miR-135b-5p
- mmu-miR-466n-3p
- mmu-miR-125b-2-3p
- mmu-miR-669m-3p
- mmu-miR-135a-5p
